Organism: Homo sapiens
Source: MSigDB 2026.2.Hs, Human Phenotype Ontology

Members (133):
TXNL4A, GHR, TAF6, COL3A1, TWIST1, USB1, TOP2B, SCARF2, SOX10, KMT2D, SRCAP, ZRSR2, PLEC, TWIST2, MYMX, RNU4ATAC, NFIX, SCNM1, EDNRB, TRPS1, ASXL3, NAA10, EDN3, MGP, PPP1CB,
ALG9, FRAS1, NEXMIF, RECQL, DGCR8, H3-3A, CHD6, SMCHD1, SLC26A2, CTNNB1, AFG2A, GGCX, MYO18B, PHF21A, SMARCA2, PRRX1, LMBR1, TP63, ESCO2, MTX2, AHDC1, TMLHE, PTCH1, FGF3, ESS2,
SIN3A, PPP2R3C, RNU4-2, TAF4, NALCN, PYCR1, TGIF1, NOG, UBR1, PAX3, GMNN, MITF, KCNJ6, FREM2, BRCA1, SOX11, DDR2, CREBBP, FLNA, CWC27, DGCR2, ORC4, TBC1D32, RECQL4, CLP1,
PCNT, NSUN2, DYRK1A, BCR, ANKRD11, ALX4, PRPS1, GRIP1, CKAP2L, RIPK4, TSHZ3, SIX3, LMNA, EIF5A, IARS2, EDEM3, SLC37A4, OTX2, CPAP, PORCN, MAPK1, HNRNPH2, HNRNPK, WNT3, TBX4,
ALX1, STAG2, CRKL, MVK, UNC13A, MADD, HDAC4, TBX1, LRRC7, BICRA, OFD1, UBE2A, RSPO2, ATP6V1B2, ZMPSTE24, MYH3, FLNB, DDB1, PURA, GJA1, TONSL, TRIO, VKORC1, USH1G, EXT2,
DGCR6, RBSN, RDH11, MED16, EDA, KDM6A, PIK3R1, MDGA2

Gene list: HP_APLASIA_HYPOPLASIA_INVOLVING_THE_NOSE
Aplasia/Hypoplasia involving the nose. Underdevelopment or absence of the nose or parts thereof. [https://orcid.org/0000-0002-0736-9199]
Exact source: HP:0009924
